Lower limb hyperreflexia
Homo sapiens, Enrichr library DisGeNET

Set type: genes associated with a disease
Resource: https://www.disgenet.org

Genes (20):
AFG3L2, CYP2U1, DKK1, DPM1, GCH1, KDM5C, KIF1A, KIF1C, LARGE1, NIPA1, PDE8B, PSEN1, REEP1, SLC33A1, SPG7, ST3GAL5, SUMF1, TH, TREX1, VCP
